DR1 (down-regulator of transcription 1)
Homo sapiens, ChEA3 tissue library, adipose

Content: genes co-expressed with the factor in samples of this tissue

Co-expressed genes (300):
FBXO21, GPATCH2, SLC30A7, SERAC1, BROX, INTS6, DCLRE1C, RSRC1, TRIM59, WDR36, PPIL6, MIMS1, MIA2, SLX4IP, SYCP3, CDKL1, ZNF284, MMACHC, ZNF546, METTL2A, HACE1, B3GAT2, CFAP157, STRIP2, ZNF280B,
PGBD4, STK31, EMX2, ZNF836, CD3G, RNASEH2B, NMD3, DPF3, RBM41, LANCL3, MIR1915HG, CACNA1A, SLC60A2P1, FGF8, CCR4, CYCSP35, CTD-2062F14.2, TTC39C, ELAVL3, ZNF333, KBTBD7, KCNJ3, GBP1P1, CELF5, BCDIN3D,
PPM1N, CDC42SE1, RPGRIP1, DPP6, ZNF652, TBC1D7, ZNF268, ZNF66, ZNF527, LRRC37A, ERCC4, AC091493.1, SLC25A48, RP11-43P5.1, STAG2, PCDHB1, MYO15A, EFR3B, SLC26A4, SAMD12, MARVELD2, FAM234B, FGF18, VRK3, SHISA2,
SPATA4, PPIAL4G, IFT88, BTBD9, SPATA17, ALG14, PIGX, MS4A10, ZNF578, TRIM72, TIAL1, RAD51C, SLC41A2, CEP97, GPR35, C16orf54, GPR85, ZNG1E, FAM76A, RP4-569D19.5, UBTFL9, CD47, NTNG1, MALT1, SDC3,
RP11-38O23.4, ZNF70, METTL9, ZNF317, ZSWIM1, GJD2, TRIM38, ZBTB20, CNKSR2, PTGIR, RPS3AP46, CNOT9, SCYL3, RP11-628J14.1, TIMM50, KCNMB4, MARVELD3, MEMO1, ZNF100, HNF1B, PAK3, MYOG, COA6, PCNX2, SHOX,
HMGN1P14, RPS2P45, KIF3B, MRPS23, RP11-473P24.2, STXBP4, GDPGP1, WNT3, MYO3B, DCUN1D3, ADNP, KIAA1210, RP11-93O17.2, PCDHB9, CELF4, RIPPLY3, SYT12, LLNLF-187D8.1, BMPR1B, MPZL3, GRM3, SLITRK5, GRIN2A, AFMID, SUZ12P1,
PRRT2, RP11-334E6.2, WDR43, VDAC1P8, PARD6B, SLC15A1, ETFBKMT, SULT1A1, MAFF, RP11-354K4.1, PCSK6, CPNE5, KCNMB1, CDIN1, HSPA1B, BPNT1, B4GALT1, TOX4, ZNF688, PITX1, FANCD2, SCUBE1, FMR1, RAD52, ZDHHC2,
RP11-350G24.2, AC000367.1, CNNM2, LRRC19, GINS4, ARL4A, ARHGAP44, TAS2R3, GPR157, RNASEH1, ADRB1, PIAS2, RP1-179N16.3, MS4A2, ICA1L, KXD1, SRGAP2B, NUCLEOLINP1, OTUD4P1, RP11-480O10.2, SHROOM1, SRSF6, NRBF2P5, SMIM18, CPEB1,
C10orf67, ZNF414, RPL7P21, RP11-484L7.1, CTD-2369P2.10, MTHFD2P1, CDH7, AKNAD1, OSBPL6, MIR9-1HG, ZNF285, TAGLN2P1, GJA1P1, SCRG1, SENP2, ACVR2A, AC138517.6, LPAR3, RP11-567O18.1, RP11-571F15.3, DAW1, STX3, RP11-694O4.1, ASAP1, RPL6P2,
CTD-2017C7.3, ZNF570, PRCP, RP11-603J24.7, KAT7, AC140076.1, ZNF286B, IL1RAPL1, MIP, RPS4XP13, AC008686.1, PSMC1P2, UNC93B3, RP11-109N23.5, DNMT3A, EEF1A1P33, RPS13P2, PLEKHA3, RP11-423E7.1, NEUROD1, NKX3-1, TPI1P1, RP11-234A1.1, RP4-673D20.6, MDGA2,
RP11-179A10.2, RP11-451G4.2, RP11-349G13.3, RBBP5, CCNL2P1, ZNF786, MKI67P1, KRT18P5, ABC13-47656900H15.1, ABC7-42418200C9.1, HTATSF1P1, RP11-375N9.2, AC005752.10, RP3-347M6.2, EEF1A1P31, RP5-928E24.4, MTRF1LP2, UBE2V1P9, CENPUP2, KRTAP5-4, RP11-525E9.1, YBX2P1, SLC13A1, STK33P1, PRAMEF17,
OR7E21P, PHF5AP1, AP000357.4, Z69890.1, PTGES3P3, USP27X, BRD7P1, CBX1P2, WI2-89927D4.1, SLC35G3, CEBPZOS, RPL7P10, NHLRC2, HMGN1P30, SEC63P2, OR4F6, DNAJC19P1, THRAP3P1, OR7E148P, CH507-42P11.1, OR7E55P, CEP41, RP3-455H14.1, TNRC18P3, KB-1980E6.2
